negative regulation of double-strand break repair via homologous recombination
Homo sapiens, Gene Ontology annotations

Any process that stops, prevents, or reduces the frequency, rate or extent of double-strand break repair via homologous recombination.

Identifier: GO:2000042
Synonyms: negative regulation of HDR; negative regulation of homologous recombinational repair; negative regulation of homology-directed repair; negative regulation of HRR; negative regulation of Rad51-dependent recombinational repair; negative regulation of Rhp51-dependent recombinational repair
Parent terms: is a regulation of double-strand break repair via homologous recombination; is a negative regulation of DNA recombination; is a negative regulation of double-strand break repair
Regulates: negatively regulates double-strand break repair via homologous recombination
Aspect: biological process
Evidence codes: IBA biological aspect of ancestor; IDA direct assay; IEA electronic annotation; IMP mutant phenotype

Genes annotated directly (26):
- ABL1 (ABL proto-oncogene 1, non-receptor tyrosine kinase): involved in, IDA PMID:9461559
- C1QBP (complement C1q binding protein): involved in, IDA PMID:31353207
- CGAS (cyclic GMP-AMP synthase): involved in, IDA PMID:30356214; IDA PMID:31544964; IBA; IEA
- CSNK2A1 (casein kinase 2 alpha 1): involved in, IDA PMID:28512243
- FANCB (FA complementation group B): involved in, IBA
- FBH1 (F-box DNA helicase 1): involved in, IDA PMID:19736316; IEA
- FIGNL1 (fidgetin like 1): involved in, IDA PMID:23754376; IDA PMID:37256941; IDA PMID:37347663; IDA PMID:37515771; 5 more
- FIRRM (FIGNL1 interacting regulator of recombination and mitosis): involved in, IDA PMID:37256941; IDA PMID:37347663; IDA PMID:37515771; IDA PMID:37556550; 2 more
- HELB (DNA helicase B): involved in, IMP PMID:26774285; IBA; IEA
- KAT5 (lysine acetyltransferase 5): involved in, IDA PMID:32832608
- KLHL15 (kelch like family member 15): involved in, IDA PMID:27561354; IDA PMID:35219381; IBA
- KMT5A (lysine methyltransferase 5A): involved in, IDA PMID:27338793
- MAD2L2 (mitotic arrest deficient 2 like 2): involved in, IDA PMID:29656893
- MAGEF1 (MAGE family member F1): involved in, IDA PMID:29225034
- PARPBP (PARP1 binding protein): involved in, IMP PMID:22153967; IEA; IBA
- PLK1 (polo like kinase 1): involved in, IDA PMID:28512243
- POLQ (DNA polymerase theta): involved in, IDA PMID:25642963; IMP PMID:28695890; IDA PMID:36455556; IEA
- RADX (RPA1 related single stranded DNA binding protein, X-linked): involved in, IDA PMID:28735897
- RIF1 (replication timing regulatory factor 1): involved in, IDA PMID:23333306; IEA
- SENP3 (SUMO specific peptidase 3): involved in, IDA PMID:32832608
- SHLD1 (shieldin complex subunit 1): involved in, IDA PMID:29656893; IBA
- SHLD2 (shieldin complex subunit 2): involved in, IDA PMID:29656893
- SHLD3 (shieldin complex subunit 3): involved in, IDA PMID:29656893; IBA
- SMCHD1 (structural maintenance of chromosomes flexible hinge domain containing 1): involved in, IMP PMID:25294876
- TP53BP1 (tumor protein p53 binding protein 1): involved in, IDA PMID:23333306; IDA PMID:23345425; IEA
- UBQLN4 (ubiquilin 4): involved in, IDA PMID:30612738
